Organism: Gallus gallus
Source: Gene Ontology annotations
Aspect: cellular component
Evidence codes: IBA biological aspect of ancestor; IEA electronic annotation

Genes annotated directly (3):
- GINS1: part of, IEA; IBA
- GINS3: part of, IBA; IEA
- SLC5A8 (solute carrier family 5 member 8): part of, IEA

GO term: GINS complex
A heterotetrameric protein complex that associates with replication origins, where it is required for the initiation of DNA replication, and with replication forks.
Identifier: GO:0000811
Synonyms: Go, Ichi, Ni and San complex
Parent terms: is a DNA replication preinitiation complex; part of nuclear chromosome
